# telomere maintenance via telomere lengthening

Organism: Homo sapiens
Source: Harmonizome dataset GO Biological Process Annotations 2023
Set type: biological process
Association: gene-biological process associations from curated gene annotations
Measurement: association by literature curation

Any process that contributes to the maintenance of proper telomeric length and structure by affecting and monitoring the activity of telomeric proteins and lengthening the telomeric DNA. (Gene Ontology, GO_0010833)

Genes (27):
- CNGB1 (cyclic nucleotide gated channel subunit beta 1)
- CNOT12 (CCR4-NOT transcription complex subunit 12)
- CTC1 (CST telomere replication complex component 1)
- DCLRE1B (DNA cross-link repair 1B)
- DKC1 (dyskerin pseudouridine synthase 1)
- HSP90AA1 (heat shock protein 90 alpha family class A member 1)
- HSP90AB1 (heat shock protein 90 alpha family class B member 1)
- MRE11 (MRE11 double strand break repair nuclease)
- NHP2 (NHP2 ribonucleoprotein)
- NOP10 (NOP10 ribonucleoprotein)
- PIF1 (PIF1 5'-to-3' DNA helicase)
- PINX1 (PIN2 (TERF1) interacting telomerase inhibitor 1)
- POT1 (protection of telomeres 1)
- PTGES3 (prostaglandin E synthase 3)
- RAD50 (RAD50 double strand break repair protein)
- RAD51 (RAD51 recombinase)
- RFC1 (replication factor C subunit 1)
- RPA1 (replication protein A1)
- SLX1A (structure-specific endonuclease subunit SLX1A)
- STON1 (stonin 1)
- TELO2 (telomere maintenance 2)
- TERF1 (telomeric repeat binding factor 1)
- TERF2IP (TERF2 interacting protein)
- TERT (telomerase reverse transcriptase)
- WRAP53 (WD repeat containing antisense to TP53)
- ZBTB48 (zinc finger and BTB domain containing 48)
- ZSCAN4 (zinc finger and SCAN domain containing 4)

Link: http://amigo.geneontology.org/amigo/term/GO_0010833
